Disease: Malignant neoplasm of urinary bladder
Species: Homo sapiens
Database: DisGeNET, all sources
UMLS: C0005684
Class: Neoplastic Process

Score 0.3 or more (144):
- FGFR3 (fibroblast growth factor receptor 3)
- HRAS (HRas proto-oncogene, GTPase)
- KRAS (KRas proto-oncogene, GTPase)
- ATM (ATM serine/threonine kinase)
- CDH1 (cadherin 1)
- RB1 (RB transcriptional corepressor 1)
- NQO1 (NAD(P)H quinone dehydrogenase 1)
- ERCC2 (ERCC excision repair 2, TFIIH core complex helicase subunit)
- GSTP1 (glutathione S-transferase pi 1)
- TP53 (tumor protein p53)
- KDM6A (lysine demethylase 6A)
- STAG2 (STAG2 cohesin complex component)
- PSCA (prostate stem cell antigen)
- TACC3 (transforming acidic coiled-coil containing protein 3)
- NAT1 (N-acetyltransferase 1)
- NAT2 (N-acetyltransferase 2)
- CDKN1A (cyclin dependent kinase inhibitor 1A)
- CDKN2A (cyclin dependent kinase inhibitor 2A)
- EGFR (epidermal growth factor receptor)
- MTOR (mechanistic target of rapamycin kinase)
- GPX1 (glutathione peroxidase 1)
- GSTM1 (glutathione S-transferase mu 1)
- IGF1 (insulin like growth factor 1)
- CXCL8 (C-X-C motif chemokine ligand 8)
- MMP2 (matrix metallopeptidase 2)
- MMP9 (matrix metallopeptidase 9)
- MTHFR (methylenetetrahydrofolate reductase)
- MYC (MYC proto-oncogene, bHLH transcription factor)
- PTGS2 (prostaglandin-endoperoxide synthase 2)
- SOD2 (superoxide dismutase 2)
- TERT (telomerase reverse transcriptase)
- TNF (tumor necrosis factor)
- TSC1 (TSC complex subunit 1)
- RASSF1 (Ras association domain family member 1)
- CLPTM1L (CLPTM1 like)
- MIR145 (microRNA 145)
- IL2 (interleukin 2)
- FAS (Fas cell surface death receptor)
- KLF5 (KLF transcription factor 5)
- CCNE1 (cyclin E1)
- ESR1 (estrogen receptor 1)
- NOTCH1 (notch receptor 1)
- SOX2 (SRY-box transcription factor 2)
- MIR100 (microRNA 100)
- ESR2 (estrogen receptor 2)
- GLI1 (GLI family zinc finger 1)
- MIR29C (microRNA 29c)
- MIR99A (microRNA 99a)
- TYMP (thymidine phosphorylase)
- ERBB3 (erb-b2 receptor tyrosine kinase 3)
- ERCC4 (ERCC excision repair 4, endonuclease catalytic subunit)
- NOTCH2 (notch receptor 2)
- KMT2D (lysine methyltransferase 2D)
- HMGN5 (high mobility group nucleosome binding domain 5)
- GSTZ1 (glutathione S-transferase zeta 1)
- HMGB3 (high mobility group box 3)
- MDM4 (MDM4 regulator of p53)
- POLB (DNA polymerase beta)
- TIMP2 (TIMP metallopeptidase inhibitor 2)
- UGT2B7 (UDP glucuronosyltransferase family 2 member B7)
- AS3MT (arsenite methyltransferase)
- LOXL4 (lysyl oxidase like 4)
- CREBBP (CREB binding lysine acetyltransferase)
- CSF3 (colony stimulating factor 3)
- CYP4B1 (cytochrome P450 family 4 subfamily B member 1)
- IFNA2 (interferon alpha 2)
- IGFBP3 (insulin like growth factor binding protein 3)
- IGFBP5 (insulin like growth factor binding protein 5)
- MPO (myeloperoxidase)
- MT3 (metallothionein 3)
- PRSS3 (serine protease 3)
- SLC19A1 (solute carrier family 19 member 1)
- ARID1A (AT-rich interaction domain 1A)
- HDAC4 (histone deacetylase 4)
- FERMT2 (FERM domain containing kindlin 2)
- GSTO2 (glutathione S-transferase omega 2)
- MIR532 (microRNA 532)
- ACHE (acetylcholinesterase (Yt blood group))
- BIRC3 (baculoviral IAP repeat containing 3)
- BRCA2 (BRCA2 DNA repair associated)
- EP300 (EP300 lysine acetyltransferase)
- FANCA (FA complementation group A)
- BPTF (bromodomain PHD finger transcription factor)
- HOXA9 (homeobox A9)
- IFNB1 (interferon beta 1)
- LIG1 (DNA ligase 1)
- LOXL1 (lysyl oxidase like 1)
- KMT2A (lysine methyltransferase 2A)
- MT2A (metallothionein 2A)
- POR (cytochrome p450 oxidoreductase)
- PPP3CC (protein phosphatase 3 catalytic subunit gamma)
- TFRC (transferrin receptor)
- TRPV1 (transient receptor potential cation channel subfamily V member 1)
- USP7 (ubiquitin specific peptidase 7)
- BAP1 (BRCA1 associated deubiquitinase 1)
- EOMES (eomesodermin)
- INPP4B (inositol polyphosphate-4-phosphatase type II B)
- APOBEC3B (apolipoprotein B mRNA editing enzyme catalytic subunit 3B)
- MIR34B (microRNA 34b)
- MIR4324 (microRNA 4324)
- AMFR (autocrine motility factor receptor)
- ANPEP (alanyl aminopeptidase, membrane)
- AQP3 (aquaporin 3 (Gill blood group))
- RHOA (ras homolog family member A)
- ATP5F1D (ATP synthase F1 subunit delta)
- NCAN (neurocan)
- CTNNB1 (catenin beta 1)
- ENO2 (enolase 2)
- FANCC (FA complementation group C)
- ISL1 (ISL LIM homeobox 1)
- KRT16 (keratin 16)
- LAMA2 (laminin subunit alpha 2)
- MAGEA9 (MAGE family member A9)
- MT1A (metallothionein 1A)
- PPARG (peroxisome proliferator activated receptor gamma)
- PSMB2 (proteasome 20S subunit beta 2)
- PTEN (phosphatase and tensin homolog)
- NECTIN2 (nectin cell adhesion molecule 2)
- SRC (SRC proto-oncogene, non-receptor tyrosine kinase)
- PRDM2 (PR/SET domain 2)
- SMC1A (structural maintenance of chromosomes 1A)
- GGH (gamma-glutamyl hydrolase)
- NCOR1 (nuclear receptor corepressor 1)
- RALGPS1 (Ral GEF with PH domain and SH3 binding motif 1)
- ESPL1 (extra spindle pole bodies like 1, separase)
- SLC12A7 (solute carrier family 12 member 7)
- FBXW8 (F-box and WD repeat domain containing 8)
- PABPC1 (poly(A) binding protein cytoplasmic 1)
- SMC1B (structural maintenance of chromosomes 1B)
- ASAP1 (ArfGAP with SH3 domain, ankyrin repeat and PH domain 1)
- ANKFY1 (ankyrin repeat and FYVE domain containing 1)
- ASXL2 (ASXL transcriptional regulator 2)
- KMT2C (lysine methyltransferase 2C)
- TBL1XR1 (TBL1X/Y related 1)
- CHD6 (chromodomain helicase DNA binding protein 6)
- IGSF21 (immunoglobin superfamily member 21)
- NRSN1 (neurensin 1)
- VWA3A (von Willebrand factor A domain containing 3A)
- MAPK15 (mitogen-activated protein kinase 15)
- CALHM1 (calcium homeostasis modulator 1)
- OR8S1 (olfactory receptor family 8 subfamily S member 1)
- YJEFN3 (YjeF N-terminal domain containing 3)
- ANXA2R (annexin A2 receptor)
- MIR33B (microRNA 33b)

Score 0.1 to 0.3 (83):
- CDK4 (cyclin dependent kinase 4)
- TYMS (thymidylate synthetase)
- KRT5 (keratin 5)
- PLAU (plasminogen activator, urokinase)
- S100A8 (S100 calcium binding protein A8)
- S100A9 (S100 calcium binding protein A9)
- RRM2 (ribonucleotide reductase regulatory subunit M2)
- MKI67 (marker of proliferation Ki-67)
- S100B (S100 calcium binding protein B)
- VHL (von Hippel-Lindau tumor suppressor)
- CHEK2 (checkpoint kinase 2)
- HK1 (hexokinase 1)
- PHB1 (prohibitin 1)
- NCSTN (nicastrin)
- SLC14A1 (solute carrier family 14 member 1 (Kidd blood group))
- PAG1 (phosphoprotein membrane anchor with glycosphingolipid microdomains 1)
- CASC11 (cancer susceptibility 11)
- CDKAL1 (CDKAL1 threonylcarbamoyladenosine tRNA methylthiotransferase)
- MYNN (myoneurin)
- AKT1 (AKT serine/threonine kinase 1)
- APEX1 (apurinic/apyrimidinic endodeoxyribonuclease 1)
- XIAP (X-linked inhibitor of apoptosis)
- AR (androgen receptor)
- CCND1 (cyclin D1)
- BCL2 (BCL2 apoptosis regulator)
- CASP3 (caspase 3)
- CD44 (CD44 molecule (IN blood group))
- CDK2 (cyclin dependent kinase 2)
- CYP1A1 (cytochrome P450 family 1 subfamily A member 1)
- E2F3 (E2F transcription factor 3)
- EGF (epidermal growth factor)
- ELAVL3 (ELAV like RNA binding protein 3)
- ERBB2 (erb-b2 receptor tyrosine kinase 2)
- EZH2 (enhancer of zeste 2 polycomb repressive complex 2 subunit)
- GSTM2 (glutathione S-transferase mu 2)
- GSTT1 (glutathione S-transferase theta 1)
- HIF1A (hypoxia inducible factor 1 subunit alpha)
- HMGB1 (high mobility group box 1)
- IFNG (interferon gamma)
- IL6 (interleukin 6)
- MDM2 (MDM2 proto-oncogene)
- MT-CO2 (mitochondrially encoded cytochrome c oxidase II)
- NUMA1 (nuclear mitotic apparatus protein 1)
- OGG1 (8-oxoguanine DNA glycosylase)
- ABCB1 (ATP binding cassette subfamily B member 1)
- PIK3CA (phosphatidylinositol-4,5-bisphosphate 3-kinase catalytic subunit alpha)
- PIK3CB (phosphatidylinositol-4,5-bisphosphate 3-kinase catalytic subunit beta)
- PIK3CD (phosphatidylinositol-4,5-bisphosphate 3-kinase catalytic subunit delta)
- PIK3CG (phosphatidylinositol-4,5-bisphosphate 3-kinase catalytic subunit gamma)
- PMS2 (PMS1 homolog 2, mismatch repair system component)
- MAPK1 (mitogen-activated protein kinase 1)
- MAPK3 (mitogen-activated protein kinase 3)
- STAT3 (signal transducer and activator of transcription 3)
- TGFB1 (transforming growth factor beta 1)
- TLR4 (toll like receptor 4)
- UPK2 (uroplakin 2)
- VEGFA (vascular endothelial growth factor A)
- VEGFC (vascular endothelial growth factor C)
- VIM (vimentin)
- XPC (XPC complex subunit, DNA damage recognition and repair factor)
- XRCC1 (X-ray repair cross complementing 1)
- XRCC3 (X-ray repair cross complementing 3)
- TP63 (tumor protein p63)
- JRK (Jrk helix-turn-helix protein)
- YAP1 (Yes1 associated transcriptional regulator)
- HPGDS (hematopoietic prostaglandin D synthase)
- CD274 (CD274 molecule)
- KRT20 (keratin 20)
- UGT1A10 (UDP glucuronosyltransferase family 1 member A10)
- UGT1A8 (UDP glucuronosyltransferase family 1 member A8)
- FSD1 (fibronectin type III and SPRY domain containing 1)
- FSD1L (fibronectin type III and SPRY domain containing 1 like)
- SLCO6A1 (solute carrier organic anion transporter family member 6A1)
- GSTK1 (glutathione S-transferase kappa 1)
- MALAT1 (metastasis associated lung adenocarcinoma transcript 1)
- MIR143 (microRNA 143)
- MIR205 (microRNA 205)
- MIR21 (microRNA 21)
- UCA1 (urothelial cancer associated 1)
- LINC02871 (long independently transcribed non-coding RNA 2871)
- MTCO2P12 (MT-CO2 pseudogene 12)
- LOC110806263
- H3P10 (H3 histone pseudogene 10)

Score below 0.1, mostly text-mined (1886):
ACTB, ARHGDIB, CYP1A2, DNMT1, E2F1, ELAVL2, ERCC1, MET, MLH1, MMP1, PRTN3, TWIST1, ZEB2, LIAT1, CD47, CDK6, CRYZ, CTLA4, CYP1B1, CYP2E1, FOXM1, GSN, HYAL1, MSH2, PKM,
POU5F1, MAP2K7, CCL2, CXCL12, AURKA, ZEB1, UVRAG, CERS2, TUG1, MIR146A, MIR200C, MIR214, MIR34A, POU5F1P3, POU5F1P4, APC, MAPK14, BRINP1, EPHB2, FGF2, FGFR1, FGFR2, FOXO1, FN1, HSP90AA1,
IGF2, IL1B, CD82, PDCD1, PLK1, RPE65, UGT1A, CXCR4, CKAP4, DEPDC1, GAS5, DAB2IP, HEPACAM, AOC1, KLK3, BMI1, CAV1, RUNX3, CDKN2B, CLU, CSF2, CYP2D6, GATA3, GJB2, FOXA1,
MTR, MUC1, S100A4, SHBG, SULT1A1, ABCC3, TNFRSF10A, ATG7, BLCAP, TBC1D9, UHRF1, MIR10B, MIR130B, MIR141, MIR182, MIR183, MIR193A, MIR203A, HOTAIR, SNHG16, FASLG, ARR3, BRCA1, CA9, CASR,
CCND3, CDKN1B, CRK, CXADR, DAPK1, ERCC5, ERCC6, FOXO3, GABPA, GSTA1, HSPA4, ICAM1, IFNA1, IFNA13, IL4, ILK, IDO1, ITGB1, KDR, LASP1, MRE11, NFE2L2, NFKB1, PCNA, PRKAA2,
PRKAR1A, PTBP1, BRD2, SFRP1, SNAI1, SPG7, NR1H2, VDR, XIST, TNFSF10, KLF4, NR1I3, TRIM13, SUB1, NID2, SMUG1, PCDH17, GDE1, MEG3, METTL3, ACKR3, MIR139, MIR155, MIR195, MIR210,
CXADRP1, ABO, PARP1, ASS1, BSG, CASP8, COMT, DCN, GADD45A, DNMT3B, EDN1, EDNRB, FASN, XRCC6, GJA1, NR3C1, GSK3B, HAS1, IGF1R, IL1A, ITGA3, KISS1, KRT14, MMP7, MMP13,
MRC1, NME1, NOS3, NT5E, PRKAA1, PRKAB1, MAPK8, PVT1, RARB, RNH1, RPS6KB1, SLC2A1, SLC5A2, FSCN1, SOX4, SPARC, THBS1, TP73, UBC, AIMP2, TFPI2, HMGA2, NCOA3, MBD2, TRIP13,
GRAP2, KIF20B, SCO2, TUBB3, MRPL28, AHSA1, POSTN, WIF1, PHLPP2, TRIM29, RNF19A, LRIG1, POLDIP2, NXT1, SLC12A9, TP53INP2, GOLPH3, COL18A1, ARHGAP24, MTDH, H19, MIR106B, MIR19A, MIR200A, MIR221,
MIR223, MIR133B, MIR335, MIR370, MIR4435-2HG, MIR429, MIR497, PCAT1, BLACAT1, H3P9, ADM, AGT, ALB, ANXA1, STS, AVP, BDNF, BMP4, CASP9, CCNB1, CFL1, CHEK1, CKS2, CMA1, CREB1,
CYP2A6, CYP2A13, CYP2B6, DAB2, DAP, TIMM8A, EIF4EBP1, ELK1, ERBB4, FABP4, FHIT, FUT4, GLI2, GLS, CXCL1, HGF, HSPB1, HSPB2, HTC2, IFI27, IL1RN, CXCR2, IL10, IL15, KRT7,
LDHA, LUM, MAD2L1, CD46, MDK, MGMT, MIF, MMP12, ABCC1, MUC7, MXI1, NBN, NNMT, NOS2, PNP, NPM1, SERPINE1, PAX6, PDGFRB, PIK3R1, PLCL1, PPARA, PRKDC, MAPK7, PSMD9,
PTK2, RELA, ROCK1, SAI1, SATB1, SCD, CXCL5, SLC11A1, SLC16A1, SLC22A3, SPINK1, SPP1, SYT1, TBX2, TGFBR1, TIMP3, TOP2A, UBE2N, WNT5A, XRCC4, XRCC5, YWHAZ, BTG2, DEK, TAGLN2,
AKR1C3, HSPB3, SOCS3, AURKB, CD163, GSTO1, ROCK2, LRPPRC, ZNRD2, ARL6IP5, DCTN6, OIP5, MMRN1, RHOBTB2, SIRT1, MCAT, MCTS1, CARD10, IL22, TMED7, WWOX, XAF1, MIB1, USP28, CIP2A,
SENP2, GORASP1, WNK1, ATAD1, SNHG7, MSI2, IQGAP3, PIGU, S100A16, FSIP1, MED19, ZEB1-AS1, TICAM2, MIR126, MIR144, MIR148A, MIR17, MIR186, MIR192, MIR200B, MIR204, MIR222, MIR224, MIR23B, MIR29B1,
MIR31, MIR96, MIR373, MIR451A, MIR146B, MIR494, MIR301B, CD24, TMED7-TICAM2, LINC00958, COMMD3-BMI1, SPRY4-IT1, H3P23, ACTN4, PLIN2, AGL, AGTR1, AKT2, ALCAM, ALDH2, ALPI, ALPP, ANG, ANGPT2, ANXA2,
APAF1, APRT, ATF3, AXL, BCL2L1, BGN, BLM, BRAF, VPS51, CACNA1A, DDR1, CALR, CCK, CCNA2, CCND2, CD14, CD40LG, CDC20, CDKN1C, CISH, CCR4, CCR5, COL5A2, CYP2C19, CYP19A1,
DBN1, DEFB4A, DMBT1, DPP4, EFNA1, EGR1, EPHA2, EIF4E, CTTN, EPHX1, ESRRA, ETS1, ETS2, EFEMP1, FGF3, FGF4, FLT1, FOLH1, FOS, FOSB, GNAS, GPT, GRN, MSH6, GUSB,
HAS2, HDAC2, HLA-DOA, HNF4G, HNRNPD, HNRNPF, HNRNPK, HOXB5, HPR, HSPA1A, HSPA1B, IAPP, IGF2R, IGFBP2, IL5RA, IL6ST, IL17A, CXCL10, ITGA5, JAK2, JARID2, JUN, KCNJ11, KPNA2, KRT19,
LEP, LGALS1, LGALS3, LIMK2, LRP6, LTA, TACSTD2, EPCAM, SMAD4, MCL1, MCM5, MFAP1, MMP3, MMP10, MMP11, MMP14, MSH3, MST1R, MT1E, MTRR, MYCL, MYCN, NAIP, GNE, NRAS,
YBX1, NTRK1, PAK1, PRKN, PCDH8, PFKFB4, SERPINA1, SERPINB5, PITX2, PLG, PML, PON1, PRKCA, MAP2K1, PTGS1, RAB27A, RAD23B, RAF1, OPN1LW, RGS2, ROS1, RXRA, SDC1, ST3GAL1, SLC2A3,
SNAP25, SOD1, SOX9, SOX11, SPAM1, SSRP1, STAT1, STK11, TAGLN, MAP3K7, TBP, TEAD1, TERC, TGFA, TGFB2, THOP1, TIMP1, TLR2, CRISP2, UPK3A, VCL, VEGFB, ZNF35, ZNF224, PAX8,
FOSL1, CDR3, MLRL, FZD4, RECK, DOC2A, PPM1D, BECN1, IL18R1, PROM1, ALKBH1, KAT2B, GPRC5A, CCNE2, DCLK1, ABCG2, RASAL2, GDF15, RGS6, HERPUD1, HDAC9, DLGAP5, MTSS1, RBX1, SRA1,
HDAC6, CHAF1A, KIF20A, NAMPT, EBI3, AKR1A1, PRMT5, UBD, KHDRBS1, CTCF, HPSE, RALBP1, GLIPR1, FAM107A, LZTS1, PMF1, KLF8, CLCA4, MLXIP, DICER1, TMEFF2, CADM1, BBC3, HIPK2, PYCARD,
MYLIP, UBIAD1, FOXP3, ZMYND10, MED15, IL17D, FGFRL1, GPR87, TLR9, ROBO4, TRPM7, PIWIL2, CEP55, LARP6, NLRP2, URGCP, ST6GALNAC1, PBK, ACSS2, MYDGF, LTB4R2, EIF5A2, GPR137, PCBP4, GFOD3P,
NDRG2, KIDINS220, SEMA6A, IL21, GNB4, PBOV1, DERL1, MUL1, CD276, TSGA10, VANGL1, MAGT1, SPZ1, FOXD2-AS1, SPOCD1, CREB3L1, ALKBH8, SFXN1, AZIN2, CEP128, CMTM8, CBLL2, PRSS55, UNC5B, SKA1,
MARCHF8, IL27, ASPM, IFNL2, NEAT1, HNF1A-AS1, LINC00641, AATBC, DLX6-AS1, TRIM59, GADL1, HAGLR, LINC01194, MIRLET7C, MIR107, MIR132, MIR137, MIR140, MIR149, MIR150, MIR152, MIR154, MIR15B, MIR18A, MIR191,
MIR197, MIR199A1, MIR199A2, MIR26B, MIR27B, MIR29B2, MIR93, MIR98, ZFAS1, MIR323A, DUXAP8, DUXAP9, MIR409, MIR490, MIR499A, LINC00273, MIR411, MIR576, MIR582, MIR590, MIR608, CARMN, POTEF, CCR2, MIR877,
CALML3-AS1, DEFB4B, MIR1247, MIR1180, MIR1178, MIR663B, MIR4295, MAGI2-AS3, HIF1A-AS2, MIR5195, LSINCT5, GHET1, CDR1-AS, AADAC, ACR, ACP3, ACTA2, ACTN1, ACVR1B, ADAM10, ADH1B, ADH1C, JAG1, AGTR2, AHR,
AK4, ALDH1A1, ALOX5, ANGPT1, ANXA3, AOC2, AOX1, BIRC5, APOA1, APOA4, APP, AQP4, ARAF, ATIC, ATP7B, ATR, BAX, BCL2A1, BCL6, CEACAM1, ZFP36L1, BST2, KLF9, BUB1B, C1QBP,
CA2, CAD, CALCR, CALM1, CALM2, CALM3, CAMP, CAT, RUNX2, RUNX1, CBS, KRIT1, CCNH, CD27, CD80, CD86, CD40, CD68, CD74, CD81, CDK1, CDC6, CDC25C, CDC42, CDH2,
CDH13, CDK7, CDK9, CEACAM5, CEBPA, CEBPB, CETN3, CFL2, CTSC, CFTR, CGA, CEACAM3, CEACAM7, AKR1C4, CHGA, CHGB, CHRM3, CIRBP, TPP1, CCR7, CCR8, LTB4R, ABCC2, COL1A2, COL3A1,
COL4A1, COL6A3, COL10A1, COL11A2, COL13A1, SLC31A1, MAP3K8, COX7B, CLDN4, CPS1, CPT1B, CRAT, CRKL, CSF3R, VCAN, CST3, CSTP1, CCN2, CTH, CTNNA2, CTSD, CTSS, CUX1, CYP3A4, CYP3A5,
CYP27A1, CYP27B1, DAPK3, DBH, DCC, DCK, DCX, AKR1C1, DFFA, DHCR24, DHFR, DIO3, DLG1, SARDH, DNA2, DNM2, DNMT3A, DXO, ATN1, DSG3, DUSP1, DUSP2, E2F4, ECM1, S1PR1,
EDNRA, EEF1B2P2, EFNB2, EIF4G2, ELF3, EN2, ENO1, EPAS1, EPHB4, EYA4, ERH, ETFA, ETV4, ETV5, F3, FANCD2, PTK2B, FANCF, FBLN1, FGF1, FGF9, FGF13, FGFR4, FH, FHL1,
FKBP4, FOXG1, FOXJ1, FLII, FLNA, FPR1, FRA16D, FYN, G6PD, GAPDH, GAS1, GATA4, GCG, GDF2, GDF9, GEM, B4GALT1, CBLIF, GLB1, GLI3, GLO1, GNRH1, GNRHR, SFN, UTS2R,
GPER1, GPX2, GRB2, GRM4, CXCL2, GSTM3, GTF2H1, GTF2H4, GZMA, H1-0, H2AX, H2AZ1, HDAC1, HDGF, CFHR1, NRG1, HIC1, UBE2K, HLA-DMA, MNX1, HLA-DPB1, HLA-DRB4, HLA-F, HMGA1, HMMR,
HMOX1, NR4A1, FOXA2, HNMT, HNRNPA2B1, HNRNPL, HOXA1, HOXA10, HOXA13, HOXB2, HOXC9, HOXD@, HOXD10, HP, AGFG1, HRH1, HES1, HSD3B1, HSD3B2, HSPA2, HSPE1, IBSP, ID4, IFNAR1, IFNAR2,
IFNW1, IGFBP1, IKBKB, IL4R, IL5, IL6R, IL10RA, IL13, IL18, ILF3, ING1, ING2, INPP4A, INSR, EIF3E, ITGA6, IRS1, ITGAM, ITGAV, ITGB3, ITPR1, ITPR2, ITPR3, JAK1, JUNB,
JUND, KCNH2, KCNN3, KIF5A, KIR3DL1, KLK2, KNG1, KIFC1, KIF22, KRT6A, KRT6B, KRT9, KRT15, LAMC2, STMN1, LCN1, LCN2, LCP2, LDHB, LEPR, LETM1, LGALS4, LGALS7, LIG3, LIMK1,
LMX1A, LOX, LTB, LTBR, BCAM, TM4SF1, MXD1, SMAD2, SMAD3, MAGEA3, MAP4, MAP6, MAS1, MAT1A, MCM7, MEIS2, MAP3K5, FOXO4, NR3C2, MMP8, MMP16, CD200, MSI1, MSR1, MT1JP,
MT1X, MT-CO1, MT-CYB, NUDT1, MTNR1B, MUC4, MUTYH, MYBL2, MYD88, MYLK, NEDD4, NEDD8, NELL1, NF2, NFATC1, NFIX, NFKB2, NGFR, NME2, NOS1, CCN3, NUCB2, OPCML, OTX1, OXA1L,
P2RY1, PA2G4, PEBP1, PAEP, PAX2, PAX5, PCBP2, PCDH7, PCMT1, PCSK1, CDK16, PDC, PDE4D, PDGFRA, PDK1, PDK4, PECAM1, SERPINF1, PENK, PFKFB3, PFN1, PGAM1, PGF, PGM5, PGR,
PIK3C3, PKD2, PKP2, PLAG1, PLAUR, PLOD1, PLOD2, PLXNA1, PODXL, POLD1, PON2, POU4F2, MED1, PPM1A, PPM1B, PPP1CA, PPP2CB, PPP2R2A, PPP5C, PRF1, PRKACG, PRKD1, MAPK9, MAP2K2, PROS1,
PRSS8, HTRA1, PSEN1, PSG2, PSMD1, PSMD12, PTCH1, PTGIS, PTK6, PTMA, PTMAP4, PTX3, PVR, PXN, RAB1A, RAB27B, RAD21, RAD51, RAP2B, RARA, RARRES1, RASA1, RBBP8, RBP1, RELB,
REN, RENBP, RFC1, RGS4, RING1, RIT1, RMRP, RNASE3, SNORD15A, RNY1, RNY3, RNY4, RNY5, ROBO1, RPL10, RREB1, RRM1, S100A1, S100A6, S100A7, CCL1, CCL17, CCL18, CCL21, CCL22,
SDHB, SEA, SELL, SEMG1, SH3BP2, FBXW4, SHH, SHMT1, ST6GAL1, SKP2, SLC6A2, SLC12A3, SLPI, SNAI2, SMARCA1, SMN1, SMN2, SIGLEC1, SNRNP70, SOAT1, SORD, SORL1, SOX1, SOX10, SPN,
SPRR2A, SRI, SREBF2, SRY, TRIM21, SST, SSTR1, SSTR3, STRN, STX1A, SUV39H1, VAMP2, TAL1, CNTN2, TAFAZZIN, TBX3, HNF1A, TCF7L2, TCF21, PRDX2, TEAD4, TEF, TEK, TERF2, TFAP2A,
TFAP2C, TFDP1, TGFB3, TGFBI, TGFBR2, TGFBR3, THBD, THBS2, THM, TJP1, TLN1, TLR3, TM7SF2, TOP1, TOP3A, TPH1, TPM2, TPO, HSP90B1, TRAF6, TRG-GCC2-6, TRIO, TRPM2, TTK, TYRO3,
UPK1B, UCN, UCP2, SLC35A2, UMOD, UCK2, UMPS, UTY, VGF, VIP, WNT1, WNT6, WNT7A, WNT7B, XBP1, XPA, XRCC2, YY1, ZKSCAN1, ZNF154, ZNF165, ZNF189, SLC30A1, LAPTM5, CCDC6,
ADAM12, RASSF7, AXIN1, AXIN2, MAD1L1, ULK1, RAD54L, CUL4B, CUL3, GEMIN2, MMP23B, YARS1, RGS20, RUVBL1, UNC5C, SOCS1, TNKS, EIF3A, EIF3B, EIF3D, SRSF9, B4GALT3, GPAA1, ADAM15, CD164,
TNFRSF14, RAB11A, DLK1, TNFRSF10C, TNFRSF10B, TRIM24, IQGAP1, NRP1, CFLAR, NR1I2, APLN, IER3, SPHK1, SQSTM1, BCL10, MBD4, USP13, MAP3K14, CLIC3, RNF8, SPAG9, PRC1, SART1, CCNB2, ATG12,
EXO1, TMSB10, SCAF11, OSMR, DEDD, MTA2, DLG5, PTTG1, MAPKAPK2, SOCS6, NHERF2, SLIT2, PPIG, KL, SELENOF, LPXN, NTN1, ATG5, TBPL1, NPEPPS, EEF1E1, BAG3, TP53I3, MACROH2A1, WTAP,
RAB36, ISG15, FEZ1, MDC1, PHF14, KDM4A, GREB1, SART3, ZSCAN12, KMT2B, BCLAF1, PIEZO1, KEAP1, MELK, TLK1, NUAK1, PAN2, MFN2, HS3ST3B1, MVP, HNRNPDL, DMTF1, PDCD6, ABCB6, EDIL3,
ARPC4, SGK2, ACTR1B, PDIA6, LPAR6, DHRS9, RBM5, DDX39A, CDK2AP2, STAG1, NET1, CWC27, DLEU1, NDRG1, PEMT, MYCNOS, RAPGEF3, GPNMB, MERTK, HOXB13, ENOX2, SEMA4D, FBLN5, CIB2, CIB1,
NEBL, AGR2, HTATIP2, SLC34A2, SLCO1B1, CDC42EP3, P3H4, PDLIM5, MYL12A, TXNIP, PDPN, IGF2BP1, EBP, PLK4, KDM5B, PLK2, WASF3, FRS2, PGRMC1, NMU, GADD45G, EHMT2, MLLT11, STIP1, RAB40B,
KCNQ1OT1, SLC38A3, SDS, IL24, VAX1, DSTN, UPK1A, NUDT21, SOX30, UBE2C, RAPGEF4, TPPP, ESM1, WDR5, RPP14, KIF3A, KAT7, PTP4A3, NUDT6, PSIP1, PKP3, PTENP1, ANXA10, POLI, DDX20,
POLG2, PDCD10, PADI2, MAN1B1, SLCO2B1, VASH1, CILK1, ZHX2, SIRT2, SCAP, SNW1, DKK1, TPX2, KDM2A, DAAM1, SPEN, KDM4B, PEG10, HIC2, CLASP2, KDM6B, STAB1, PLEKHM2, PRRC2C, ABCB10,
CBX5, BRD4, SEC11A, SUZ12, NNT, AMACR, NUP62, SLC7A11, RAB38, IL17RA, IFIT5, CFAP45, CIZ1, BAMBI, TTLL1, ARMC8, BRMS1, PART1, MTHFD1L, CHD5, KLK13, WSB1, PRPF31, NOC2L, DGCR5,
GNL3, NUPR1, TBL2, USP21, MLH3, NOX1, FOXP1, DKK3, AFF4, AGO2, NAAA, GLS2, IL17B, PDCD4, BMP10, BHLHE22, SGSM3, SLCO1B3, LAMTOR2, BZW2, ASAP1-IT1, UBE2T, DROSHA, TBK1, RACGAP1,
BLNK, TFCP2L1, RMC1, LINC00312, NRBP1, STRN3, PSAT1, SLC39A2, OBP2A, TLX3, DUOX2, IL20, GEMIN4, PI15, NDUFA13, ING4, DCTN4, IPO11, PLCE1, GOLM1, TLR7, MEX3C, ZBTB7A, WNT16, TRPV2,
DCDC2, ISYNA1, GTSE1, SIRT7, SIRT6, RAB14, IL23A, METTL13, RTRAF, SF3B6, INPP5K, RIPK4, SOX18, DGCR8, DLL4, UGT1A7, UGT1A6, UGT1A9, CCNJ, UGT1A1, SLC35F2, LY6K, PINX1, TESC, MARCHF1,
FEZF2, ATG2B, RALGPS2, PBRM1, P3H2, NAT10, IMP3, ZNF654, TMEM40, FBXW7, LAPTM4B, HJURP, IL17RB, FERMT1, NPLOC4, KDM3A, ECHDC1, HDAC8, GABRQ, CCL28, TCIM, AGPAT4, PNO1, KIF15, CHPT1,
RLFP1, AKR1B10, PNPLA2, RAB25, PAK5, SLURP1, RALGAPA2, ADGRG6, DANCR, CBX8, ARID1B, MTUS1, PCDH10, ZBTB2, KLHL1, RDH14, ANKRD36B, CCAR2, TLNRD1, HPSE2, BCAN, PIEZO2, DMRTA1, LHPP, XYLT2,
ERAP2, PDLIM2, COP1, SMYD3, MTARC1, DDX31, IL25, CDCP1, MRPL41, SLC26A6, CDK15, MARCKSL1, GATM, GGCT, CENPM, PLEKHF1, CENPO, BIRC7, MCPH1, VTCN1, CENPU, LIN28A, CAMKMT, ZDHHC11, SETD6,
NANOG, DHDDS, WLS, LINC00574, SPHKAP, TET1, PPP1R2C, ITIH5, TMX1, PDRG1, NECTIN4, MAP1LC3B, NUAK2, TLR10, SH3BGRL3, SOX7, BCL2L12, SESN2, ITCH, ANGPTL6, HSDL2, ING5, NKX6-2, ACSS1, SNORD35B,
ZGPAT, NTNG2, KDM2B, IL17RC, MIR503HG, HAVCR2, RSPO3, SNHG12, SNORD14B, SNORD14C, SNORD14D, SNORD14E, SLC45A3, SCIN, WNT3A, UNC5A, MED30, CCDC34, TMEM129, DNER, ARHGAP18, FOXQ1, CYTOR, IL17F, ESCO1,
SLC26A8, ANIB1, SLC16A10, ALKBH2, FOXR2, ROMO1, LINC00355, PRIMA1, SLC38A6, LINC00526, LYPD4, NLRP4, IL23R, TTL, CDCA2, LINGO2, TMPRSS6, RASSF6, BICDL3P, LCE4A, APOBEC3A, APLF, SLC39A11, RWDD4, RTKN2,
ALKBH3, RSPH9, LINC00612, ZBTB38, CASC2, TINCR, STK32C, ANKRD52, PRECSIT, CISD3, WDR62, LINC00319, HCG22, HOXA-AS2, TUSC1, LIN9, ZAR1, IFNE, IL31, SNHG5, LIN28B, GSEC, LINC00511, TEX19, MBNL1-AS1,
CASC15, MIRLET7E, MIRLET7G, MIRLET7I, MIR106A, MIR10A, MIR122, MIR125A, MIR127, MIR134, MIR142, MIR187, MIR188, MIR199B, MIR20A, MIR206, MIR212, MIR217, MIR22, MIR23A, MIR24-1, MIR27A, MIR296, MIR30A, MIR30B,
MIR30E, MIR34C, MIR7-1, MIR7-2, MIR7-3, MIR99B, MIR17HG, HCG18, MIR148B, MIR302B, MIR325, MIR328, MIR338, MIR345, MIR374A, MIR196B, MIR375, MIR377, MIR379, MIR381, MIR423, DUXAP10, LURAP1, MIR31HG, MIR448,
MIR449A, MIR20B, MIR433, MIR452, MIR485, MIR489, MIR491, MIR202, MIR493, MIR495, MIR496, MIR525, MIR517A, MIR519D, MIR506, MIR486-1, MIR455, SNHG6, KRT126P, CRNDE, MNX1-AS1, NORAD, LGALS7B, FUT2BP, NME1-NME2,
SNHG20, MIR539, MIR487B, MIR542, MIR558, MIR574, MIR605, MIR612, MIR613, MIR615, MIR616, MIR621, MIR636, MIR639, MIR652, MIR653, CASC8, MUC5B, LINC00460, HULC, OIP5-AS1, NBAT1, MIR758, MIR454, CDKN2B-AS1,
MIR300, VTRNA2-1, MIR888, MIR374B, MIR934, MIR940, MIR708, SLCO4A1-AS1, IQANK1, KPLCE, VIM2P, SYCE1L, MIR1224, TRAP, DIP, MIR1184-1, MIR1265, MIR1298, MIR1231, MIR1270, MIR1236, MIR1244-1, ZEB2-AS1, ALL1, MIR4288,
MIR2909, MIR3619, MIR3658, MIR3622A, MIR3666, LINC01672, LUCAT1, GAS6-DT, SACS-AS1, MIR497HG, LINC01605, ARPC4-TTLL3, PMF1-BGLAP, MIR4695, MIR4500, MIR4735, MIR4492, MIR4511, NNT-AS1, LINC00536, OXCT1-AS1, ARAP1-AS1, LINC-ROR, PANDAR, SCHLAP1,
CCAT2, PCBP2-OT1, ELF3-AS1, TP53COR1, SNHG14, G2E3-AS1, LINC01638, CCEPR, MDC1-AS1, H3P8, H3P42
